# SMC loading complex

Organism: Schizosaccharomyces pombe
Source: Gene Ontology annotations
Aspect: cellular component
Evidence codes: IDA direct assay; NAS non-traceable author statement

A protein complex required for the loading of a structural maintenance of chromosome (SMC) complex, such as cohesin, condensin or SMC5/SMC6, onto DNA. Appears to be eukaryotically conserved.

Genes annotated directly (2):
- ssl3 (cohesin loading factor Ssl3): part of, IDA PMID:16682348; IDA PMID:24291789; NAS PMID:26687354
- mis4 (adherin Mis4): part of, IDA PMID:16682348; IDA PMID:24291789; NAS PMID:26687354

Further genes annotated to more specific terms (2):
pds5, wpl1

Identifier: GO:0032116
Parent terms: is a nuclear protein-containing complex
Child terms with annotated genes: Scc2-Scc4 cohesin loading complex (2); Wpl/Pds5 cohesin loading/unloading complex (2)
